# malignant glioma

Organism: Homo sapiens
Source: Harmonizome dataset GWASdb SNP-Disease Associations
Set type: disease
Association: gene-disease associations by manual GWAS curation
Measurement: genetic association by data aggregation from genome-wide association and other genetic association studies

A cell type cancer that has_material_basis_in glial cells and is located_in brain or located_in spine. (Human Disease Ontology, DOID_3070)

Genes (66):
- MGMT (O-6-methylguanine-DNA methyltransferase)
- APBA2 (amyloid beta precursor protein binding family A member 2)
- USP10 (ubiquitin specific peptidase 10)
- KAT2B (lysine acetyltransferase 2B)
- LINC00189 (long independently transcribed non-coding RNA 189)
- DCC (DCC netrin 1 receptor)
- ABCC1 (ATP binding cassette subfamily C member 1 (ABCC1 blood group))
- FARP1 (FERM, ARH/RhoGEF and pleckstrin domain protein 1)
- CACNA1C (calcium voltage-gated channel subunit alpha1 C)
- OGFRL1 (opioid growth factor receptor like 1)
- FRMD8 (FERM domain containing 8)
- PCSK6 (proprotein convertase subtilisin/kexin type 6)
- IQSEC3 (IQ motif and Sec7 domain ArfGEF 3)
- ITPR2 (inositol 1,4,5-trisphosphate receptor type 2)
- MAN1B1 (mannosidase alpha class 1B member 1)
- SHROOM3 (shroom family member 3)
- LOC146513
- ZMYND15 (zinc finger MYND-type containing 15)
- TTYH1 (tweety family member 1)
- LOC100507195
- BTNL2 (butyrophilin like 2)
- ALKBH6 (alkB homolog 6, nucleotide demethylase)
- DOCK1 (dedicator of cytokinesis 1)
- CLIP3 (CAP-Gly domain containing linker protein 3)
- SRGAP1 (SLIT-ROBO Rho GTPase activating protein 1)
- SCARB1 (scavenger receptor class B member 1)
- PTPRO (protein tyrosine phosphatase receptor type O)
- PAQR5 (progestin and adipoQ receptor family member 5)
- GPA33 (glycoprotein A33)
- ADARB2 (adenosine deaminase RNA specific B2 (inactive))
- AIFM2 (AIF family member 2, ferroptosis suppressor)
- SP100 (SP100 nuclear body protein)
- GTSF1 (gametocyte specific factor 1)
- RNF168 (ring finger protein 168)
- FAM13A (family with sequence similarity 13 member A)
- DPH6 (diphthamine biosynthesis 6)
- MRPL23 (mitochondrial ribosomal protein L23)
- FOXP1 (forkhead box P1)
- ARHGEF10 (Rho guanine nucleotide exchange factor 10)
- PPA2 (inorganic pyrophosphatase 2)
- DLG2 (discs large MAGUK scaffold protein 2)
- PRKN (parkin RBR E3 ubiquitin protein ligase)
- GNAI1 (G protein subunit alpha i1)
- NUDT3 (nudix hydrolase 3)
- PITPNM3 (PITPNM family member 3)
- DOCK5 (dedicator of cytokinesis 5)
- CDH23 (cadherin related 23)
- DGKI (diacylglycerol kinase iota)
- TMEM222 (transmembrane protein 222)
- CEP128 (centrosomal protein 128)
- DAB1 (DAB adaptor protein 1)
- PKHD1 (PKHD1 ciliary IPT domain containing fibrocystin/polyductin)
- GABRB1 (gamma-aminobutyric acid type A receptor subunit beta1)
- AADACL3 (arylacetamide deacetylase like 3)
- ARID1A (AT-rich interaction domain 1A)
- INSC (INSC spindle orientation adaptor protein)
- LOXHD1 (lipoxygenase homology PLAT domains 1)
- MARCHF1 (membrane associated ring-CH-type finger 1)
- MTHFR (methylenetetrahydrofolate reductase)
- SLIT3 (slit guidance ligand 3)
- MROH2A (maestro heat like repeat family member 2A)
- RAI1 (retinoic acid induced 1)
- MTUS1 (microtubule associated scaffold protein 1)
- ADGRB3 (adhesion G protein-coupled receptor B3)
- SASH1 (SAM and SH3 domain containing 1)
- ONECUT2 (one cut homeobox 2)

Link: http://jjwanglab.org/gwasdb/gwasdb2/gwasdb2/go_trait/DOID:3070
